# SMAD1 (SMAD family member 1) (part 6 of 6)

Organism: Homo sapiens
Source: GTRD 20.06
Method: at least one ChIP-seq meta-cluster of the factor in the promoter, -1000 to +100 bp from the transcription start site

Bound genes, continued:
SKP1, SKP2, SLA, SLA2, SLAIN2, SLAMF1, SLAMF6, SLAMF7, SLAMF8, SLBP, SLC10A3, SLC10A4, SLC10A7, SLC11A2, SLC12A4, SLC12A6, SLC12A8, SLC12A9, SLC12A9-AS1, SLC13A3, SLC14A1, SLC14A2, SLC15A2, SLC15A3, SLC15A4,
SLC16A1, SLC16A12, SLC16A12-AS1, SLC16A13, SLC16A3, SLC16A5, SLC16A6, SLC16A9, SLC17A2, SLC17A3, SLC17A4, SLC17A5, SLC18A1, SLC18A2-AS1, SLC18B1, SLC19A1, SLC19A2, SLC19A3, SLC1A1, SLC1A2, SLC1A3-AS1, SLC1A4, SLC1A5, SLC20A1, SLC20A2,
SLC22A11, SLC22A15, SLC22A16, SLC22A2, SLC22A20P, SLC22A23, SLC22A31, SLC22A4, SLC22A5, SLC23A1, SLC24A1, SLC24A4, SLC25A1, SLC25A10, SLC25A11, SLC25A12, SLC25A13, SLC25A15, SLC25A16, SLC25A17, SLC25A19, SLC25A21, SLC25A22, SLC25A23, SLC25A24,
SLC25A25, SLC25A28, SLC25A29, SLC25A3, SLC25A30, SLC25A32, SLC25A33, SLC25A34, SLC25A35, SLC25A36, SLC25A37, SLC25A38, SLC25A39, SLC25A4, SLC25A40, SLC25A42, SLC25A45, SLC25A46, SLC25A5, SLC25A5-AS1, SLC25A51, SLC25A6, SLC26A10P, SLC26A11, SLC26A2,
SLC26A6, SLC26A8, SLC26A9, SLC27A1, SLC27A3, SLC27A4, SLC27A5, SLC27A6, SLC29A1, SLC29A2, SLC29A3, SLC2A1, SLC2A12, SLC2A14, SLC2A2, SLC2A3, SLC2A4, SLC2A4RG, SLC2A5, SLC2A8, SLC2A9, SLC2A9-AS1, SLC30A10, SLC30A3, SLC30A5,
SLC30A6, SLC30A6-DT, SLC30A7, SLC30A9, SLC31A1, SLC32A1, SLC33A1, SLC33A2, SLC34A1, SLC34A2, SLC35A1, SLC35A2, SLC35A3, SLC35A4, SLC35A5, SLC35B1, SLC35B2, SLC35B3, SLC35B4, SLC35C1, SLC35D1, SLC35D2, SLC35D4, SLC35E1, SLC35E3,
SLC35F1, SLC35F2, SLC35F3, SLC35F5, SLC35F6, SLC35G1, SLC35G2, SLC35H1, SLC36A1, SLC36A3, SLC36A4, SLC37A1, SLC37A2, SLC37A3, SLC38A1, SLC38A10, SLC38A2, SLC38A2-AS1, SLC38A4-AS1, SLC38A5, SLC38A6, SLC38A8, SLC39A1, SLC39A10, SLC39A11,
SLC39A13, SLC39A13-AS1, SLC39A14, SLC39A3, SLC39A4, SLC39A6, SLC39A7, SLC39A8, SLC39A9, SLC3A2, SLC40A1, SLC41A1, SLC41A2, SLC41A3, SLC41A3-AS1, SLC43A1, SLC43A2, SLC43A3, SLC44A1, SLC44A2, SLC44A3, SLC44A3-AS1, SLC45A4, SLC46A1, SLC46A2,
SLC46A3, SLC47A1P1, SLC48A1, SLC49A4, SLC4A1, SLC4A1AP, SLC4A2, SLC4A4, SLC4A5, SLC4A7, SLC4A8, SLC50A1, SLC52A2, SLC5A3, SLC5A6, SLC5A7, SLC60A1, SLC60A2, SLC60A2-DT, SLC61A1, SLC66A1, SLC66A2, SLC66A3, SLC67A1, SLC67A2,
SLC6A11, SLC6A15, SLC6A2, SLC6A6, SLC6A9, SLC71A1, SLC71A2, SLC71A3P, SLC75A1, SLC7A11, SLC7A2, SLC7A5, SLC7A6, SLC7A6OS, SLC7A7, SLC7A8, SLC8A2, SLC8B1, SLC9A1, SLC9A4, SLC9A5, SLC9A6, SLC9A7, SLC9A7P1, SLC9A8,
SLC9A9, SLC9B1, SLC9B2, SLC9C2, SLC9D1, SLCO1A2, SLCO2A1, SLCO2B1, SLCO4A1, SLEAR, SLF1, SLF2, SLFN12, SLIRP, SLK, SLMAP, SLPI, SLTM, SLU7, SLX4, SLX4IP, SLX9, SMAD1, SMAD2, SMAD3,
SMAD3-AS1, SMAD4, SMAD5, SMAD6, SMAD7, SMAD9, SMAGP, SMAP1, SMAP2, SMARCA2, SMARCA4, SMARCA5, SMARCAD1, SMARCAD1-DT, SMARCAL1, SMARCC1, SMARCC2, SMARCD1, SMARCD2, SMARCD3, SMARCE1, SMC1A, SMC2, SMC3, SMC4,
SMC5, SMC6, SMCHD1, SMCO1, SMCO4, SMCP, SMCR8, SMDT1, SMG1, SMG1P1, SMG1P3, SMG6, SMG7, SMG7-AS1, SMG8, SMG9, SMIM10, SMIM10L1, SMIM10L2B, SMIM12, SMIM13, SMIM14, SMIM14-DT, SMIM15, SMIM19,
SMIM2-AS1, SMIM20, SMIM26, SMIM29, SMIM30, SMIM31, SMIM35, SMIM5, SMIM7, SMNDC1, SMO, SMPD1, SMPD2, SMPD4, SMPD4BP, SMS, SMTN, SMU1, SMUG1, SMURF1, SMURF2, SMYD1, SMYD2, SMYD3, SMYD4,
SMYD5, SNAI1, SNAI2, SNAI3, SNAP23, SNAP29, SNAP47, SNAP91, SNAPC2, SNAPC3, SNAPC4, SNAPC5, SNAPIN, SNCA, SNCA-AS1, SNCAIP, SNCAIP-AS3, SNCB, SND1, SND1-IT1, SNED1, SNF8, SNHG1, SNHG10, SNHG11,
SNHG12, SNHG15, SNHG16, SNHG17, SNHG19, SNHG20, SNHG21, SNHG25, SNHG26, SNHG29, SNHG3, SNHG31, SNHG32, SNHG33, SNHG4, SNHG5, SNHG7, SNHG8, SNIP1, SNORA11B, SNORA13, SNORA14B, SNORA16A, SNORA17A, SNORA17B,
SNORA21, SNORA24, SNORA24B, SNORA26, SNORA44, SNORA48, SNORA50C, SNORA57, SNORA61, SNORA70, SNORA74B, SNORA74C-1, SNORA78, SNORA7A, SNORA80B, SNORD101, SNORD104, SNORD115-3, SNORD118, SNORD12C, SNORD13, SNORD13P3, SNORD15A, SNORD18C, SNORD1C,
SNORD25, SNORD26, SNORD27, SNORD28, SNORD38B, SNORD3J, SNORD42B, SNORD43, SNORD45C, SNORD46, SNORD48, SNORD49A, SNORD51, SNORD54, SNORD55, SNORD58B, SNORD59A, SNORD60, SNORD61, SNORD84, SNORD95, SNORD96B, snoZ196, SNPH, SNRK,
SNRNP200, SNRNP25, SNRNP27, SNRNP35, SNRNP40, SNRNP48, SNRNP70, SNRPA, SNRPA1, SNRPA1-DT, SNRPB, SNRPB2, SNRPC, SNRPD2, SNRPD3, SNRPE, SNRPF, SNRPF-DT, SNRPG, SNRPN, SNTA1, SNTB2, SNTG1, SNU13, SNUPN,
SNX1, SNX10, SNX10-AS1, SNX11, SNX12, SNX13, SNX14, SNX16, SNX17, SNX18, SNX19, SNX2, SNX21, SNX25, SNX27, SNX29, SNX3, SNX30, SNX30-DT, SNX32, SNX33, SNX5, SNX6, SNX7, SNX8,
SNX9, SOAT1, SOCS1, SOCS2, SOCS2-AS1, SOCS3, SOCS3-DT, SOCS4, SOCS7, SOD1, SOD2, SON, SORBS1, SORBS3, SORCS1, SORCS2, SORD, SORD2P, SORL1, SORL1-AS1, SORT1, SOS1, SOS2, SOWAHC, SOWAHD,
SOX12, SOX15, SOX2, SOX2-OT, SOX5, SOX6, SOX8, SOX9, SOX9-AS1, SP1, SP100, SP110, SP140, SP140L, SP2, SP3, SP4, SP5, SP6, SP7, SP8, SPA17, SPAAR, SPACA6, SPACA9,
SPAG1, SPAG16, SPAG17, SPAG4, SPAG5, SPAG6, SPAG7, SPAG8, SPAG9, SPARC, SPART, SPART-AS1, SPAST, SPATA1, SPATA12, SPATA13-AS1, SPATA18, SPATA2, SPATA20, SPATA24, SPATA31G1, SPATA33, SPATC1, SPATS1, SPATS2,
SPATS2L, SPC25, SPCS1, SPCS2, SPCS3, SPCS3-AS1, SPDL1, SPDYC, SPECC1, SPECC1-DT, SPECC1L, SPEF1, SPEF2, SPEG, SPEN, SPESP1, SPG11, SPG21, SPHK1, SPHK2, SPI1, SPICE1, SPIDR, SPIN1, SPIN2B,
SPIN3, SPIN4, SPINK4, SPINK5, SPINT2, SPIRE1, SPIRE2, SPMAP2L, SPMIP4, SPMIP5, SPMIP8, SPN, SPNS3, SPOCD1, SPON2, SPOP, SPOPL, SPOUT1, SPP1, SPPL2A, SPPL2B, SPPL3, SPRED1, SPRED2, SPRED3,
SPRING1, SPRR2D, SPRY1, SPRY2, SPRY4, SPRYD3, SPRYD4, SPRYD7, SPSB1, SPSB3, SPTA1, SPTAN1, SPTB, SPTBN1, SPTBN4, SPTLC1, SPTLC2, SPTSSA, SPTY2D1, SQLE, SQLE-DT, SQOR, SQSTM1, SRA1, SRARP,
SRBD1, SRC, SRCAP, SRCAP-AS1, SRCIN1, SRD5A1, SRD5A3, SRD5A3-AS1, SREBF1, SREBF2, SREK1, SRF, SRFBP1, SRGAP1, SRGAP2, SRGAP3, SRGN, SRI, SRM, SRP14, SRP14-DT, SRP19, SRP54, SRP72, SRP72P2,
SRP9, SRPK1, SRPK2, SRPX, SRRD, SRRM1, SRRM2, SRRM2-AS1, SRRM3, SRRT, SRSF1, SRSF10, SRSF11, SRSF12, SRSF2, SRSF3, SRSF4, SRSF5, SRSF6, SRSF7, SRSF8, SRSF9, SRXN1, SS18, SS18L1,
SS18L2, SSB, SSBP1, SSBP2, SSBP3, SSBP4, SSC4D, SSH1, SSH2, SSH3, SSPN, SSPN-AS1, SSPOP, SSR1, SSR2, SSR3, SSR4, SSR4P1, SSRP1, SSTR4, SSTR5, SSTR5-AS1, SSU72, SSU72-AS1, SSX2IP,
ST13, ST18, ST20, ST20-MTHFS, ST3GAL1, ST3GAL2, ST3GAL3, ST3GAL4, ST3GAL5, ST3GAL6, ST6GAL1, ST6GAL2, ST6GALNAC1, ST6GALNAC2, ST6GALNAC3, ST6GALNAC6, ST7-OT4, ST7L, ST8SIA1, ST8SIA6, STAB1, STAG1, STAG1-DT, STAG2, STAG3L3,
STAG3L4, STAG3L5P, STAM, STAM-DT, STAMBP, STAMBPL1, STAP1, STAP2, STAR, STARD10, STARD3, STARD3NL, STARD4, STARD4-AS1, STARD6, STARD7, STARD8, STARD9, STAT1, STAT2, STAT3, STAT4-AS1, STAT5A, STAT5B, STAT6,
STAU1, STAU2, STAU2-AS1, STBD1, STC2, STEAP1, STEAP2, STEAP2-AS1, STEAP3, STEAP4, STEEP1, STIL, STIM1, STIM2, STIM2-AS1, STIMATE, STIMATE-MUSTN1, STING1, STIP1, STK10, STK11, STK11IP, STK16, STK17A, STK17B,
STK24, STK25, STK26, STK3, STK31, STK32B, STK32C, STK33, STK35, STK36, STK38, STK38L, STK4, STK4-DT, STK40, STKLD1, STMN1, STMN3, STMP1, STN1, STOML1, STOML2, STON1, STON1-GTF2A1L, STON2,
STOX1, STPG1, STPG2, STPG4, STRA6, STRADA, STRADB, STRAP, STRBP, STRIP1, STRIP2, STRN, STRN3, STRN4, STT3A, STT3A-AS1, STT3B, STUB1, STUB1-DT, STUM, STX10, STX11, STX16, STX16-NPEPL1, STX17,
STX18, STX18-AS1, STX1A, STX1B, STX2, STX3, STX4, STX5-DT, STX6, STX8, STXBP1, STXBP2, STXBP3, STXBP4, STXBP5, STXBP5-AS1, STXBP5L, STYK1, STYX, STYXL1, SUB1, SUCLA2, SUCLA2-AS1, SUCLG1, SUCLG2-DT,
SUCO, SUDS3, SUFU, SUGCT, SUGCT-AS1, SUGT1, SUGT1-DT, SUGT1P1, SUGT1P4-STRA6LP, SUGT1P4-STRA6LP-CCDC180, SULF1, SULT1B1, SULT4A1, SULT6B1, SUMF2, SUMO1, SUMO2, SUMO3, SUN1, SUN2, SUOX, SUPT16H, SUPT20H, SUPT3H, SUPT4H1,
SUPT5H, SUPT6H, SUPT7L, SUPV3L1, SURF4, SUSD1, SUSD5, SUSD6, SUV39H1, SUZ12, SV2B, SVBP, SVEP1, SVIL, SVIP, SVOP, SVOPL, SWAP70, SWI5, SWSAP1, SWT1, SYAP1, SYBU, SYCE1L, SYCE2,
SYCE3, SYCN, SYCP2, SYCP2L, SYDE2, SYF2, SYK, SYMPK, SYN3, SYNC, SYNCRIP, SYNDIG1, SYNE1, SYNE2, SYNE3-AS1, SYNGAP1, SYNGR1, SYNGR2, SYNGR3, SYNGR4, SYNJ1, SYNJ2, SYNM, SYNPO, SYNPO2,
SYNPO2L, SYNPO2L-AS1, SYNPR, SYNRG, SYP, SYPL1, SYPL2, SYS1, SYT1, SYT11, SYT14, SYT16, SYT17, SYT2, SYT4, SYT5, SYT6, SYT7, SYT8, SYT9, SYT9-AS1, SYTL1, SYTL2, SYTL3, SYTL4,
SYVN1, SZRD1, SZT2, TAB1, TAB2, TACC1, TACC2, TACC3, TACO1, TACR1, TACR2, TACSTD2, TADA1, TADA2A, TADA2B, TADA3, TAF1, TAF10, TAF11, TAF12, TAF13, TAF15, TAF1B, TAF1C, TAF1D,
TAF2, TAF3, TAF4, TAF4B, TAF5, TAF5L, TAF6L, TAF7, TAF8, TAF9, TAFA2, TAFA4, TAGAP-AS1, TAGLN, TAGLN2, TAGLN3, TAL1, TALDO1, TAMALIN, TAMM41, TANC1, TANGO2, TANGO6, TANK, TAOK1,
TAOK2, TAOK3, TAP1, TAP2, TAPT1, TAPT1-AS1, TARBP1, TARBP2, TARDBP, TARID, TARM1, TARS1, TARS2, TARS3, TAS1R1, TAS2R13, TAS2R2, TAS2R62P, TASL, TASOR, TASOR2, TAT-AS1, TATDN1, TATDN2, TATDN3,
TAX1BP1, TAX1BP1-AS1, TAX1BP3, TBATA, TBC1D1, TBC1D10A, TBC1D10B, TBC1D10C, TBC1D13, TBC1D14, TBC1D16, TBC1D17, TBC1D19, TBC1D22A, TBC1D22B, TBC1D23, TBC1D25, TBC1D2B, TBC1D30, TBC1D31, TBC1D3P7, TBC1D4, TBC1D5, TBC1D8, TBC1D8-AS1,
TBC1D9B, TBCA, TBCB, TBCC, TBCCD1, TBCD, TBCK, TBILA, TBK1, TBKBP1, TBL1X, TBL1XR1, TBL2, TBL3, TBP, TBPL1, TBR1, TBX1, TBX18, TBX20, TBX21, TBX3, TBX6, TBXA2R, TBXAS1,
TC2N, TCAF1, TCAIM, TCAP, TCEA1, TCEA2, TCEAL9, TCEANC, TCEANC2, TCERG1, TCF12, TCF19, TCF24, TCF25, TCF3, TCF4, TCF7, TCF7L2, TCFL5, TCHP, TCIRG1, TCN1, TCN2, TCOF1, TCP1,
TCP11, TCP11L1, TCP11L2, TCTA, TCTN1, TCTN3, TDG, TDP1, TDP2, TDRD10, TDRD3, TDRD7, TDRKH, TDRKH-AS1, TEAD1, TEAD2, TEAD3, TEAD4, TEC, TECPR1, TECPR2, TECR, TEDC1, TEDC2, TEF,
TEFM, TEK, TEKT3, TEN1, TEN1-CDK3, TENM2, TENM3, TENM4, TENM4-AS1, TENT2, TENT4A, TENT4B, TENT5A, TENT5B, TENT5C, TENT5C-DT, TEPSIN, TERF1, TERF2, TES, TESC, TESK1, TESMIN, TESPA1, TET2,
TET3, TEX10, TEX14BP, TEX2, TEX22, TEX26-AS2, TEX261, TEX264, TEX30, TEX38, TEX48, TEX53, TEX55, TEX9, TFAM, TFAP2A, TFAP2E-AS1, TFAP4, TFB1M, TFB2M, TFCP2, TFDP1, TFDP2, TFE3, TFEB,
TFG, TFIP11, TFIP11-DT, TFPI, TFR2, TFRC, TG, TGDS, TGFA, TGFB1, TGFB2, TGFBI, TGFBR1, TGFBR2, TGFBR3, TGIF1, TGIF2, TGIF2-RAB5IF, TGILR, TGM2, TGM5, TGOLN2, TGS1, THADA, THAP1,
THAP10, THAP11, THAP12, THAP2, THAP3, THAP4, THAP5, THAP6, THAP7, THAP7-AS1, THAP8, THAP9, THAP9-AS1, THBS1, THBS3, THBS3-AS1, THBS4, THBS4-AS1, THEM4, THEM5, THEM6, THNSL1, THOC1, THOC2, THOC5,
THOC6, THOC7, THOP1, THRA, THRAP3, THRB, THSD7A, THTPA, THUMPD1, THUMPD2, THUMPD3, THUMPD3-AS1, THY1, THYN1, TIA1, TIAL1, TIAL1P1, TIAM1, TICAM1, TICAM2, TICRR, TIFA, TIFAB, TIGAR, TIGD1,
TIGD2, TIGD3, TIGD4, TIGD5, TIGD6, TIGD7, TIMCC, TIMELESS, TIMM10, TIMM10B, TIMM13, TIMM17A, TIMM17B, TIMM21, TIMM22, TIMM23, TIMM23B, TIMM29, TIMM44, TIMM50, TIMM8B, TIMM9, TIMMDC1, TIMP1, TIMP2,
TIMP4, TINAGL1, TINF2, TIPARP, TIPE1, TIPE2, TIPE3, TIPIN, TIPRL, TIRAP, TJAP1, TJP1, TJP2, TJP3, TK2, TKFC, TKT, TLCD1, TLCD3A, TLCD3B, TLCD4, TLCD4-RWDD3, TLCD5, TLE1, TLE1-DT,
TLE2, TLE3, TLE4, TLE5, TLE6, TLK1, TLK2, TLL2, TLN1, TLN2, TLNRD1, TLR1, TLR10, TLR3, TLR4, TLR5, TLR6, TLR9, TLX1, TLX2, TM2D1, TM2D2, TM2D3, TM4SF1, TM4SF1-AS1,
TM4SF18, TM4SF19, TM4SF19-AS1, TM4SF4, TM6SF1, TM7SF2, TM7SF3, TM9SF1, TM9SF2, TM9SF3, TM9SF4, TMA16, TMA7, TMA7B, TMBIM1, TMBIM4, TMBIM6, TMC1, TMC5, TMC5-AS1, TMC6, TMC7, TMC8, TMCC1, TMCC1-DT,
TMCC2, TMCC3, TMCO1, TMCO4, TMCO6, TMED10, TMED2, TMED3, TMED4, TMED5, TMED7, TMED7-TICAM2, TMED9, TMEFF1, TMEFF2, TMEM100, TMEM101, TMEM105, TMEM106A, TMEM106B, TMEM106C, TMEM107, TMEM108, TMEM109, TMEM109-DT,
TMEM11, TMEM11-DT, TMEM114, TMEM116, TMEM117, TMEM119, TMEM120B, TMEM121B, TMEM123, TMEM123-DT, TMEM126A, TMEM126B, TMEM127, TMEM128, TMEM130, TMEM131, TMEM131L, TMEM132A, TMEM134, TMEM135, TMEM138, TMEM141, TMEM143, TMEM144, TMEM147,
TMEM147-AS1, TMEM14A, TMEM14B, TMEM14B-DT, TMEM150A, TMEM150C, TMEM154, TMEM156, TMEM158, TMEM160, TMEM161B, TMEM161B-DT, TMEM165, TMEM167A, TMEM167B, TMEM167B-DT, TMEM168, TMEM169, TMEM17, TMEM170A, TMEM170B, TMEM171, TMEM175, TMEM178A, TMEM179,
TMEM179B, TMEM18, TMEM18-DT, TMEM181, TMEM182, TMEM183A, TMEM184A, TMEM184B, TMEM184B-AS1, TMEM184C, TMEM185A, TMEM185B, TMEM186, TMEM187, TMEM191A, TMEM191B, TMEM191C, TMEM192, TMEM198, TMEM198B, TMEM200B, TMEM201, TMEM203, TMEM204, TMEM205,
TMEM208, TMEM209, TMEM214, TMEM215, TMEM217, TMEM218, TMEM219, TMEM220, TMEM220-AS1, TMEM221, TMEM222, TMEM223, TMEM229A, TMEM229B, TMEM231, TMEM232, TMEM233, TMEM234, TMEM237, TMEM242, TMEM243, TMEM245, TMEM248, TMEM25, TMEM250,
TMEM253, TMEM255B, TMEM256, TMEM258, TMEM259, TMEM26, TMEM263, TMEM263-DT, TMEM266, TMEM267, TMEM268, TMEM273, TMEM277P, TMEM30A-DT, TMEM30CP, TMEM33, TMEM35B, TMEM37, TMEM38B, TMEM39A, TMEM39B, TMEM40, TMEM41A, TMEM41B, TMEM43,
TMEM44, TMEM45A, TMEM47, TMEM50A, TMEM50B, TMEM51, TMEM51-AS1, TMEM52B, TMEM59, TMEM60, TMEM62, TMEM63A, TMEM63B, TMEM64, TMEM65, TMEM67, TMEM68, TMEM69, TMEM70, TMEM71, TMEM74B, TMEM80, TMEM86A, TMEM86B, TMEM87A,
TMEM87B, TMEM88, TMEM9, TMEM91, TMEM92, TMEM94, TMEM97, TMEM98, TMEM9B, TMIGD3, TMOD1, TMOD2, TMOD3, TMOD4, TMPO, TMPO-AS1, TMPOP2, TMPPE, TMPRSS11F, TMPRSS3, TMPRSS4, TMSB10, TMSB4X, TMSB4XP3, TMT1A,
TMT1B, TMTC1, TMTC3, TMTC4, TMUB1, TMUB2, TMX1, TMX2, TMX2-CTNND1, TMX4, TNC, TNF, TNFAIP1, TNFAIP2, TNFAIP3, TNFAIP6, TNFAIP8, TNFRSF10A, TNFRSF10A-DT, TNFRSF10B, TNFRSF10B-AS1, TNFRSF10D, TNFRSF11A, TNFRSF11B, TNFRSF12A,
TNFRSF13C, TNFRSF14, TNFRSF19, TNFRSF1A, TNFRSF1B, TNFRSF21, TNFRSF8, TNFRSF9, TNFSF12, TNFSF12-TNFSF13, TNFSF13, TNFSF13B, TNFSF14, TNFSF4, TNFSF9, TNIK, TNIP1, TNIP2, TNIP3, TNK2, TNKS, TNKS2, TNKS2-DT, TNNI2, TNNI3,
TNNT1, TNNT2, TNPO1, TNPO2, TNPO3, TNR, TNRC18, TNRC6A, TNRC6B, TNRC6C, TNRC6C-AS1, TNS1, TNS2, TNS2-AS1, TNS3, TNS4, TOB1, TOB1-AS1, TOB2, TOE1, TOGARAM1, TOLLIP, TOLLIP-DT, TOM1L2, TOMM20,
TOMM20L, TOMM22, TOMM34, TOMM40, TOMM40L, TOMM5, TOMM6, TONSL, TOP1, TOP2A, TOP2B, TOP3A, TOP3B, TOP6BL, TOPBP1, TOR1A, TOR1AIP1, TOR1AIP2, TOR1B, TOR2A, TOR3A, TOR4A, TOX3, TOX4, TP53,
TP53BP1, TP53BP2, TP53I11, TP53I13, TP53I3, TP53INP1, TP53INP2, TP53RK, TP53TG1, TP53TG5, TPCN1, TPD52, TPD52L1, TPD52L2, TPGS1, TPGS2, TPH2, TPI1, TPI1P2, TPK1, TPM1, TPM2, TPM3, TPM3P9, TPM4,
TPMT, TPP1, TPP2, TPR, TPRA1, TPRG1, TPRG1L, TPRKB, TPRN, TPST1, TPST2, TPT1, TPTE2-AS1, TPTEP1, TPX2, TRA2A, TRA2B, TRABD, TRAC, TRADD, TRAF2, TRAF3, TRAF3IP2, TRAF3IP2-AS1, TRAF3IP3,
TRAF4, TRAF6, TRAF7, TRAFD1, TRAIP, TRAJ10, TRAJ7, TRAK1, TRAK2, TRAM1, TRAM2, TRAM2-AS1, TRAP1, TRAPPC10, TRAPPC11, TRAPPC12, TRAPPC13, TRAPPC14, TRAPPC2, TRAPPC2L, TRAPPC3, TRAPPC4, TRAPPC5, TRAPPC6A, TRAPPC6B,
TRAPPC8, TRAPPC9, TRAV13-1, TRAV13-2, TRAV14DV4, TRAV40, TRAV41, TRAV5, TRAV8-3, TRBV11-3, TRBV12-1, TRBV12-2, TRBV13, TRBV14, TRBV27, TRBV30, TRBV6-7, TRBV8-1, TRCR1, TRD-AS1, TRDMT1, TREM1, TREM2, TREML2, TRGC1,
TRGC2, TRGJP1, TRGJP2, TRGV2, TRGV5P, TRGV7, TRGV9, TRIAP1, TRIB1, TRIB2, TRIB3, TRIL, TRIM10, TRIM11, TRIM11-AS1, TRIM13, TRIM14, TRIM15, TRIM2, TRIM21, TRIM22, TRIM23, TRIM24, TRIM25, TRIM26,
TRIM27, TRIM28, TRIM29, TRIM3, TRIM33, TRIM34, TRIM35, TRIM36, TRIM37, TRIM38, TRIM40, TRIM41, TRIM44, TRIM45, TRIM46, TRIM47, TRIM5, TRIM50, TRIM52, TRIM56, TRIM58, TRIM59, TRIM59-IFT80, TRIM6, TRIM6-TRIM34,
TRIM65, TRIM67, TRIM68, TRIM69, TRIM7, TRIM8, TRIOBP, TRIP10, TRIP11, TRIP12, TRIP4, TRIP6, TRIQK, TRIR, TRIT1, TRMO, TRMT1, TRMT10A, TRMT10BP1, TRMT10C, TRMT11, TRMT112, TRMT13, TRMT1L, TRMT2A,
TRMT44, TRMT5, TRMT6, TRMT61B, TRMT9B, TRMU, TRNAU1AP, TRNT1, TROAP, TRPC1, TRPC2, TRPC3, TRPC4, TRPC4AP, TRPM3, TRPM4, TRPM7, TRPS1, TRPT1, TRPV2, TRPV3, TRPV4, TRUB2, TSACC, TSC1,
TSC2, TSC22D1, TSC22D1-AS1, TSC22D2, TSC22D3, TSC22D4, TSEN15, TSEN2, TSEN34, TSEN54, TSFM, TSG101, TSGA10, TSGA13, TSHR, TSHZ1, TSHZ3, TSKU, TSKU-AS1, TSLIG1, TSLIG2, TSLIG3B, TSLIG3C, TSLP, TSN,
TSNAX, TSNAX-DISC1, TSNAX-DT, TSNAXIP1, TSPAN1, TSPAN10, TSPAN11, TSPAN12, TSPAN14, TSPAN17, TSPAN18, TSPAN18-AS1, TSPAN3, TSPAN31, TSPAN32, TSPAN33, TSPAN4, TSPAN6, TSPEAR, TSPEAR-AS1, TSPO2, TSPOAP1, TSPOAP1-AS1, TSPYL2, TSPYL4,
TSR1, TSR3, TSSC4, TSSK3, TSSK6, TST, TSTD2, TSTD3, TTBK2, TTC1, TTC13, TTC14, TTC14-DT, TTC17, TTC19, TTC21A, TTC21B, TTC23, TTC23L, TTC23L-AS1, TTC24, TTC28, TTC29, TTC3, TTC31,
TTC32, TTC33, TTC36-AS1, TTC38, TTC39A, TTC39B, TTC39C, TTC4, TTC41P, TTC5, TTC7A, TTC7B, TTC7B-AS1, TTC8, TTC9C, TTF1, TTF2, TTI1, TTI2, TTK, TTL, TTLL1, TTLL12, TTLL13, TTLL3,
TTLL4, TTLL5, TTLL6, TTLL7, TTLL9, TTPAL, TTYH2, TTYH3, TUB, TUBA1A, TUBA1B, TUBA1C, TUBA3FP, TUBA4A, TUBA4B, TUBB, TUBB2A, TUBB2B, TUBB3, TUBB4B, TUBB6, TUBB8P1, TUBE1, TUBG1, TUBGCP2,
TUBGCP3, TUBGCP5, TUBGCP6, TUFM, TUFT1, TULP3, TULP4, TUNAR, TUSC2, TUSC3, TUT1, TUT4, TUT7, TVP23B, TVP23C, TWF1, TWF2, TWF2-DT, TWSG1, TWSG1-DT, TXK, TXLNA, TXLNB, TXLNG, TXN,
TXN2, TXNDC11, TXNDC12, TXNDC15, TXNDC16, TXNDC17, TXNDC2, TXNDC9, TXNIP, TXNL1, TXNL4A, TXNL4B, TXNRD1, TXNRD2, TYK2, TYMS, TYRO3, TYRP1, TYSND1, TYW1, TYW1B, TYW2, TYW3, TYW5, TZMP1,
U2AF1L4, U2AF2, U2SURP, U2SURP-AS1, U47924.1, U47924.2, U8, U95743.1, UACA, UAP1, UBA1, UBA2, UBA5, UBA52, UBA6, UBA6-DT, UBA7, UBAC1, UBAC2, UBAC2-AS1, UBALD1, UBALD2, UBAP1, UBAP2, UBAP2L,
UBASH3A, UBASH3B, UBB, UBC, UBE2A, UBE2B, UBE2D1, UBE2D2, UBE2D3, UBE2D4, UBE2E1, UBE2E3, UBE2F, UBE2F-SCLY, UBE2G1, UBE2G2, UBE2H, UBE2I, UBE2J1, UBE2J2, UBE2K, UBE2L3, UBE2L5, UBE2M, UBE2N,
UBE2O, UBE2Q1, UBE2Q2, UBE2Q2P1, UBE2R2, UBE2S, UBE2V1, UBE2V1P4, UBE2V1P6, UBE2V2, UBE2W, UBE2Z, UBE3A, UBE3B, UBE3C, UBE3D, UBE4B, UBFD1, UBIAD1, UBL3, UBL4A, UBL5, UBL7, UBL7-DT, UBLCP1,
UBN1, UBN2, UBOX5, UBP1, UBQLN1, UBQLN1-AS1, UBQLN4, UBR1, UBR2, UBR3, UBR4, UBR5, UBR7, UBTD1, UBTD2, UBTF, UBXN1, UBXN10, UBXN11, UBXN2A, UBXN2B, UBXN4, UBXN6, UBXN7, UBXN7-AS1,
UBXN8, UCA1, UCHL1-DT, UCHL3, UCHL5, UCK2, UCN2, UCP2, UEVLD, UFC1, UFD1, UFD1-AS1, UFL1, UFSP1, UFSP2, UGCG, UGDH, UGDH-AS1, UGGT1, UGGT2, UGP2, UHMK1, UHRF1, UHRF2, UIMC1,
ULBP1, ULK1, ULK2, ULK3, ULK4, UMAD1, UMODL1, UMODL1-AS1, UMPS, UNC119, UNC13B, UNC13D, UNC45A, UNC50, UNC5A, UNC5B, UNC5C, UNC5CL, UNC5D, UNC79, UNC80, UNC93B1, UNK, UNKL, UPB1,
UPF1, UPF2, UPF3A, UPF3B, UPP1, UPP2, UPRT, UQCC1, UQCC2, UQCC3, UQCC4, UQCC5, UQCC6, UQCR10, UQCR11, UQCRB, UQCRB-AS1, UQCRC1, UQCRC2, UQCRH, UQCRHL, UQCRQ, URAHP, URB1, URB2,
URGCP, URGCP-MRPS24, URI1, URM1, UROD, UROS, USB1, USE1, USF1, USF2, USO1, USP1, USP10, USP12, USP13, USP14, USP15, USP16, USP19, USP2, USP2-AS1, USP20, USP21, USP22, USP24,
USP25, USP27X, USP27X-DT, USP28, USP3, USP3-AS1, USP30, USP31, USP32, USP33, USP34, USP34-DT, USP35, USP36, USP37, USP38, USP38-DT, USP39, USP4, USP40, USP41P, USP42, USP43, USP44, USP45,
USP47, USP48, USP49, USP53, USP54, USP6NL, USP7, USP8, USP9X, USPL1, UST, UTP11, UTP14A, UTP15, UTP18, UTP23, UTP25, UTP3, UTP4, UTP6, UTRN, UTS2, UTS2B, UVRAG, UVSSA,
UXS1, UXT, VAC14, VAMP1, VAMP2, VAMP3, VAMP4, VAMP5, VAMP7, VAMP8, VANGL1, VANGL2, VAPA, VAPB, VARS1, VARS2, VASP, VAT1, Vault-3, VAV1, VAV2, VAV3, VAV3-AS1, VCAM1, VCF1,
VCF2, VCL, VCP, VCPIP1, VCPKMT, VDAC1, VDAC1P13, VDAC2, VDAC3, VEGFA, VEGFC, VEPH1, VEZF1, VEZT, VGF, VGLL3, VGLL4, VHL, VILL, VIM, VIM-AS1, VIPAS39, VIPR1, VIRMA, VIRMA-DT,
VKORC1, VKORC1L1, VLDLR-AS1, VMA12, VMA22, VMAC, VMO1, VMP1, VN1R18P, VNN1, VNN2, VNN3P, VOPP1, VPS11, VPS13A, VPS13B, VPS13B-DT, VPS13C, VPS13D, VPS16, VPS18, VPS25, VPS26A, VPS26B, VPS26C,
VPS28, VPS29, VPS33A, VPS33B, VPS33B-DT, VPS35, VPS35L, VPS36, VPS37A, VPS37B, VPS37C, VPS37D, VPS39, VPS41, VPS45, VPS4A, VPS4B, VPS51, VPS52, VPS53, VPS54, VPS72, VPS8, VPS9D1, VPS9D1-AS1,
VRK1, VRK2, VRK3, VRTN, VSIG1, VSIG10, VSIG4, VSIR, VSNL1, VSTM2A, VSTM2L, VSTM4, VTA1, VTI1A, VTI1B, VTRNA1-1, VTRNA1-2, VTRNA1-3, VTRNA2-1, VWA5A, VWA7, VWA8, VWA8-AS1, VWDE, VXN,
WAC, WAPL, WAPL-DT, WARS1, WARS2-AS1, WAS, WASF1, WASF2, WASHC2A, WASHC2C, WASHC2FP, WASHC4, WASHC5, WASL, WASL-DT, WBP11, WBP2, WBP4, WDCP, WDFY1, WDFY2, WDFY3, WDFY3-AS2, WDFY4, WDHD1,
WDPCP, WDR1, WDR11, WDR11-DT, WDR12, WDR13, WDR17, WDR19, WDR20, WDR24, WDR25, WDR26, WDR27, WDR3, WDR31, WDR33, WDR35, WDR35-DT, WDR36, WDR37, WDR38, WDR4, WDR41, WDR43, WDR44,
WDR45, WDR45B, WDR46, WDR47, WDR48, WDR49, WDR5, WDR53, WDR53P1, WDR55, WDR59, WDR5B, WDR5B-DT, WDR6, WDR62, WDR7, WDR70, WDR73, WDR74, WDR75, WDR76, WDR77, WDR81, WDR82, WDR83,
WDR83OS, WDR87, WDR89, WDR91, WDSUB1, WDTC1, WEE1, WEE2-AS1, WFDC21P, WFDC3, WFIKKN1, WHAMM, WHR1, WHRN, WHSC1L2P, WIPF1, WIPF2, WIPF3, WIPI1, WIPI2, WIZ, WLS, WNK1, WNK4, WNT10A,
WNT10B, WNT2B, WNT3, WNT5B, WNT9A, WNT9B, WRAP53, WRAP73, WRN, WRNIP1, WSB1, WSB2, WSCD2, WT1, WT1-AS, WTAP, WTIP, WWC1, WWC2, WWC2-AS1, WWC2-AS2, WWC3, WWOX, WWP1, WWP2,
WWTR1, XAB2, XBP1, XIST, XKR4, XKR7, XKR9, XKRX, XPA, XPC, XPNPEP1, XPNPEP3, XPO1, XPO4, XPO5, XPO6, XPO7, XPOT, XPOTP1, XPR1, XRCC2, XRCC3, XRCC4, XRCC5, XRN1,
XRN2, XRRA1, XTBD1, XXYLT1, XYLT1, XYLT2, YAE1, YAE1-DT, YAF2, YAP1, YAP1-DT, YARS1, YARS2, YBEY, YBX1, YBX3, YDJC, YEATS2, YES1, YIF1A, YIF1B, YIPF1, YIPF2, YIPF3, YIPF4,
YIPF6, YIPF7, YJU2, YJU2B, YKT6, YLPM1, YME1L1, YOD1, YPEL1, YPEL2, YPEL3, YPEL3-DT, YPEL4, YPEL5, YRDC, YTHDC1, YTHDC2, YTHDF1, YTHDF2, YTHDF3, YTHDF3P1, YWHAB, YWHAE, YWHAG, YWHAH,
YWHAQ, YWHAZ, YY1, YY1AP1, Y_RNA, Z82214.1, Z82244.1, Z82244.2, Z83851.1, Z93241.1, Z93930.2, Z93930.3, Z94721.1, Z95114.4, Z96074.1, Z97198.1, Z97205.1, Z97653.1, Z98752.4, Z99774.1, Z99943.1, ZAR1L, ZBBX, ZBED1, ZBED11,
ZBED3, ZBED3-AS1, ZBED4, ZBED5, ZBED6, ZBED8, ZBED8L, ZBTB1, ZBTB10, ZBTB11, ZBTB11-AS1, ZBTB12, ZBTB14, ZBTB16, ZBTB17, ZBTB18, ZBTB20, ZBTB21, ZBTB24, ZBTB25, ZBTB26, ZBTB32, ZBTB34, ZBTB35, ZBTB37,
ZBTB38, ZBTB39, ZBTB4, ZBTB40, ZBTB41, ZBTB42, ZBTB43, ZBTB44, ZBTB44-DT, ZBTB45, ZBTB47, ZBTB48, ZBTB5, ZBTB6, ZBTB7A, ZBTB7B, ZBTB7C, ZBTB8B, ZBTB9, ZC2HC1C, ZC3H10, ZC3H11A, ZC3H12A, ZC3H12C, ZC3H12D,
ZC3H13, ZC3H14, ZC3H15, ZC3H18, ZC3H3, ZC3H4, ZC3H6, ZC3H7A, ZC3H7B, ZC3H8, ZC3HAV1, ZC3HC1, ZC4H2, ZCCHC12, ZCCHC14, ZCCHC17, ZCCHC2, ZCCHC24, ZCCHC3, ZCCHC4, ZCCHC7, ZCCHC8, ZCCHC9, ZCWPW1, ZCWPW2,
ZDBF2, ZDHHC1, ZDHHC12, ZDHHC13, ZDHHC14, ZDHHC16, ZDHHC17, ZDHHC18, ZDHHC2, ZDHHC20, ZDHHC21, ZDHHC23, ZDHHC24, ZDHHC3, ZDHHC4, ZDHHC5, ZDHHC6, ZDHHC7, ZDHHC8, ZDHHC8BP, ZEB1, ZEB1-AS1, ZEB2, ZEB2-AS1, ZER1,
ZFAND1, ZFAND2A, ZFAND2A-DT, ZFAND2B, ZFAND3, ZFAND4, ZFAND5, ZFAND6, ZFAS1, ZFAT, ZFC3H1, ZFHX2, ZFHX3, ZFHX3-AS1, ZFHX4, ZFP1, ZFP14, ZFP30, ZFP36, ZFP36L1, ZFP36L2, ZFP41, ZFP62, ZFP64, ZFP69B,
ZFP91, ZFPL1, ZFPM1, ZFPM1-AS1, ZFPM2, ZFR, ZFTRAF1, ZFX-AS1, ZFYVE1, ZFYVE16, ZFYVE21, ZFYVE26, ZFYVE9, ZGLP1, ZGPAT, ZGRF1, ZHX1, ZHX1-C8orf76, ZHX2, ZHX3, ZIC2, ZKSCAN1, ZKSCAN2, ZKSCAN2-DT, ZKSCAN3,
ZKSCAN4, ZKSCAN5, ZKSCAN8, ZMAT1, ZMAT2, ZMAT3, ZMAT5, ZMIZ1, ZMIZ1-AS1, ZMIZ2, ZMPSTE24, ZMYM3, ZMYM4, ZMYND10, ZMYND11, ZMYND12, ZMYND19, ZMYND8, ZNF10, ZNF100, ZNF101, ZNF106, ZNF107, ZNF112, ZNF12,
ZNF121, ZNF133, ZNF136, ZNF138, ZNF14, ZNF140, ZNF141, ZNF142, ZNF143, ZNF143-AS1, ZNF146, ZNF148, ZNF155, ZNF160, ZNF165, ZNF169, ZNF17, ZNF174, ZNF175, ZNF18, ZNF180, ZNF181, ZNF184, ZNF189, ZNF19,
ZNF195, ZNF2, ZNF20, ZNF200, ZNF202, ZNF205, ZNF207, ZNF212, ZNF213, ZNF213-AS1, ZNF217, ZNF219, ZNF22-AS1, ZNF221, ZNF223, ZNF224, ZNF225, ZNF225-AS1, ZNF226, ZNF227, ZNF23, ZNF230, ZNF232-AS1, ZNF234, ZNF235,
ZNF236, ZNF236-DT, ZNF239, ZNF24, ZNF248, ZNF25, ZNF25-DT, ZNF250, ZNF251, ZNF252P, ZNF253, ZNF254, ZNF257, ZNF260, ZNF263, ZNF264, ZNF266, ZNF267, ZNF268, ZNF271P, ZNF273, ZNF274, ZNF276, ZNF277, ZNF28,
ZNF280B, ZNF280C, ZNF280D, ZNF281, ZNF292, ZNF3, ZNF30, ZNF311, ZNF316, ZNF317, ZNF318, ZNF319, ZNF32, ZNF321P, ZNF322, ZNF324, ZNF324B, ZNF326, ZNF329, ZNF331, ZNF333, ZNF335, ZNF337, ZNF337-AS1, ZNF33A,
ZNF33B, ZNF34, ZNF341, ZNF343, ZNF346, ZNF347, ZNF35, ZNF354A, ZNF354B, ZNF366, ZNF367, ZNF382, ZNF383, ZNF384, ZNF385A, ZNF385D, ZNF391, ZNF394, ZNF395, ZNF397, ZNF398, ZNF407, ZNF407-AS1, ZNF408, ZNF41,
ZNF410, ZNF414, ZNF416, ZNF417, ZNF420, ZNF423, ZNF425, ZNF426, ZNF426-DT, ZNF428, ZNF429, ZNF430, ZNF431, ZNF432, ZNF436, ZNF436-AS1, ZNF438, ZNF44, ZNF440, ZNF441, ZNF442, ZNF443, ZNF445, ZNF449, ZNF45,
ZNF451, ZNF460, ZNF460-AS1, ZNF461, ZNF462, ZNF468, ZNF471, ZNF473, ZNF474, ZNF474-AS1, ZNF475, ZNF48, ZNF480, ZNF484, ZNF487, ZNF490, ZNF491, ZNF493, ZNF497, ZNF501, ZNF503-AS1, ZNF503-AS2, ZNF510, ZNF511, ZNF511-PRAP1,
ZNF512, ZNF513, ZNF514, ZNF516, ZNF517, ZNF518A, ZNF519, ZNF521, ZNF524, ZNF525, ZNF526, ZNF529, ZNF529-AS1, ZNF530, ZNF532, ZNF536, ZNF540, ZNF542P, ZNF543, ZNF544, ZNF546, ZNF548, ZNF549, ZNF551, ZNF554,
ZNF555, ZNF557, ZNF558, ZNF559, ZNF559-ZNF177, ZNF561, ZNF561-AS1, ZNF562, ZNF563, ZNF564, ZNF565, ZNF566, ZNF567, ZNF568, ZNF569, ZNF56P, ZNF57, ZNF570, ZNF571, ZNF572, ZNF574, ZNF575, ZNF577, ZNF580, ZNF581,
ZNF584, ZNF585B, ZNF586, ZNF589, ZNF592, ZNF593, ZNF594, ZNF594-DT, ZNF595, ZNF596, ZNF600, ZNF605, ZNF607, ZNF608, ZNF609, ZNF611, ZNF616, ZNF620, ZNF621, ZNF623, ZNF626, ZNF627, ZNF628, ZNF629, ZNF630,
ZNF638, ZNF639, ZNF641, ZNF644, ZNF646, ZNF649-AS1, ZNF652, ZNF652-AS1, ZNF653, ZNF654, ZNF655, ZNF664, ZNF668, ZNF669, ZNF670, ZNF670-ZNF695, ZNF672, ZNF675, ZNF677, ZNF680, ZNF684, ZNF687, ZNF687-AS1, ZNF688, ZNF689,
ZNF691, ZNF691-DT, ZNF692, ZNF692-DT, ZNF695, ZNF696, ZNF697, ZNF699, ZNF7, ZNF700, ZNF701, ZNF702P, ZNF703, ZNF704, ZNF705A, ZNF706, ZNF708, ZNF709, ZNF71, ZNF710, ZNF710-AS1, ZNF711, ZNF713, ZNF714, ZNF718,
ZNF721, ZNF724, ZNF736, ZNF740, ZNF746, ZNF747, ZNF747-DT, ZNF749, ZNF75A, ZNF75D, ZNF76, ZNF761, ZNF763, ZNF764, ZNF766, ZNF767P, ZNF768, ZNF77, ZNF770, ZNF771, ZNF775, ZNF775-AS1, ZNF776, ZNF778, ZNF778-DT,
ZNF780A, ZNF783, ZNF784, ZNF785, ZNF786, ZNF787, ZNF789, ZNF79, ZNF790, ZNF791, ZNF799, ZNF8, ZNF8-DT, ZNF8-ERVK3-1, ZNF800, ZNF804A, ZNF805, ZNF808, ZNF81, ZNF816, ZNF816-ZNF321P, ZNF821, ZNF823, ZNF827, ZNF829,
ZNF83, ZNF830, ZNF833P, ZNF837, ZNF839, ZNF84, ZNF84-DT, ZNF841, ZNF843, ZNF844, ZNF845, ZNF850, ZNF850-DT, ZNF852, ZNF853, ZNF860, ZNF862, ZNF865, ZNF878, ZNF888, ZNF891, ZNF892, ZNF92, ZNF93, ZNFX1,
ZNHIT1, ZNHIT2, ZNHIT6, ZNRD2, ZNRF1, ZNRF2, ZNRF3, ZP3, ZPBP, ZPR1, ZRANB2, ZRANB2-DT, ZRANB3, ZSCAN10, ZSCAN12, ZSCAN16-AS1, ZSCAN2, ZSCAN20, ZSCAN21, ZSCAN23, ZSCAN25, ZSCAN26, ZSCAN30, ZSCAN31, ZSCAN32,
ZSCAN5A, ZSCAN5A-AS1, ZSCAN9, ZSWIM1, ZSWIM2, ZSWIM3, ZSWIM4, ZSWIM6, ZSWIM7, ZSWIM8, ZUP1, ZW10, ZWILCH, ZYG11A, ZYX, ZZEF1, ZZZ3
